Organism: Homo sapiens
Source: ChEA3 tissue library, muscle
Content: genes co-expressed with the factor in samples of this tissue

Co-expressed genes (300):
PLAG1, MDFI, ARID3A, TGIF2, MAGED2, MEX3A, VGLL4, HIC2, CMTM3, SCAMP5, EFNA4, MIR1915HG, DCAF7, SOX12, SSC4D, SLC25A6, SMO, MAGED4B, SALL2, GSTP1, RYBP, DSC2, MTA3, SHC2, ARL5B,
FBLL1, SLC18A3, SINHCAF, INPP5F, SMIM1, NYNRIN, ZCCHC3, FZD2, MARCKSL1, IGF2BP1, TSPYL3, HNRNPA0, MACROH2A2, TRIM27, HES4, RPS8, NOL4L, NIPSNAP1, NKAIN4, TSPAN6, BIRC7, KDM5B, TCEAL5, QPRT, ZNF618,
NICOL1, NME4, ZNF48, MGAT3, CERS4, PAFAH1B3, ZC2HC1A, RASL11B, SRC, PRRT2, BEX4, DSG2, FAM171A1, VANGL2, PRCP, BBC3, EPHB4, CMTM7, ITM2C, LRRC4C, SEPTIN6, FGD1, MCRIP1, YWHAZ, FBXO7,
WLS, LEF1, H3-3A, TMEM98, MVB12A, RPS29, MEIS3P2, ISYNA1, GLI3, SP6, NINL, PURG, TCF25, CPXM1, PABPC4L, PARD6G, RBM15B, DLG3, ADGRL1, ADNP2, GPR161, IRF2BPL, AGPAT4, SSBP3, KCTD15,
GPX7, SPPL3, KRT8, IGSF3, KCNMB4, TMEM9, LIMD2, PTMA, FBN3, CBX2, SPTBN2, SLC22A17, ZNF697, TMEFF1, FSCN1, AGRN, F7, PJA1, ZC4H2, TMEM185A, AKR1A1, PAQR8, NELFA, FSCN3, FBXL19,
BCL11A, CSRP2, MYL6, FBXO17, NONO, ZNF702P, RPL8, H3P36, TMEM167A, CHTF8, ANK3, FOXP4, LRATD2, KAT7, DSC3, HSD17B14, ZNF428, KRT18, CRACD, RNF2, MAP3K1, HAPLN4, EFNA5, RPL15, B4GALNT4,
UNC5C, GDF7, BMF, CHSY1, NAT14, SYNGAP1, ZNF711, BAMBI, PLEKHA8, TMEM121, OTX2, ISL1, MTCH1, H4C3, PLPPR3, GPSM1, ERF, PTPRD, RGL1, IGF2BP2, EFNA2, KMT5C, CGNL1, EFNB1, PHF13,
LRRC1, SIX3, GATA6, TUBB2B, ERP29, IST1, CACFD1, TTYH3, LPAR2, BTG3, ZBTB5, PCDHB2, NISCH, NXPH2, EHMT2, H3P6, TLNRD1, WDR86, MAGED1, SACK1H, AKIRIN1, CTPS2, TYRO3, KHDRBS1, DIPK2A,
SPRING1, LDLRAD2, TMEM125, CCDC8, PBX2, DBN1, CCDC102A, RP11-324H7.1, RPS28, TEAD2, CCNJL, LLGL1, ST20, SEPTIN7, ENTREP2, RPL7P9, ROBO1, CPEB1, CU104787.1, CCDC34, GPR143, CTRL, DNAL4, RTL8A, FGF8,
SUCO, SGPL1, SMARCA1, SEPTIN8, HDAC2, FGFR2, ROR2, XPNPEP1, SEMA5A, DCHS1, MARCKS, SMARCA4, PHF24, MYRF, RTL5, CLSTN3, UNC119, EZR, ELFN1, SPIN1, SPINT2, NHSL3, KNDC1, RBM4, TMEM144,
PACS1, HMGB3, DMRTC1B, CNTN6, CDC42BPG, SPINDOC, NUDT11, FGFR3, RP11-350D17.3, TCF3, SMAD6, SF3B2, RP11-691N7.6, CYTH2, CRB2, HMGN1, PRKCZ, PTK7, OR52J1P, N4BP2, NMD3, DHRS13, CENPVL1, RP11-141O19.1, RTL8B,
PCED1A, CXADR, DIPK1B, EPHB2, RP11-536C10.21, PTH1R, NECTIN2, COL18A1, DVL2, HIP1, CRISPLD1, PKIB, TMEM51, B3GALNT1, TMEM141, LRRC75B, APBA2, GPRIN2, ASXL3, TOP6BL, FIGNL2, EFNB2, STX3, PYCR1, GATA4

Transcription factor: SOX4 (SRY-box transcription factor 4)
